Gene set: MRPS14
Species: Homo sapiens
Database: Enrichr library BioPlex 2017
Set type: proteins that physically interact with the named protein or belong to its complex
Resource: http://bioplex.hms.harvard.edu/

Genes (13):
- MRPS31 (mitochondrial ribosomal protein S31)
- MRPS15 (mitochondrial ribosomal protein S15)
- TRMT10B (tRNA methyltransferase 10B)
- TRA2A (transformer 2 alpha homolog)
- RBM42 (RNA binding motif protein 42)
- SNRNP70 (small nuclear ribonucleoprotein U1 subunit 70)
- RPS8 (ribosomal protein S8)
- RPL6 (ribosomal protein L6)
- MRPS27 (mitochondrial ribosomal protein S27)
- MRPS11 (mitochondrial ribosomal protein S11)
- MRPS34 (mitochondrial ribosomal protein S34)
- ZNF274 (zinc finger protein 274)
- ZFC3H1 (zinc finger C3H1-type containing)
